# Cell pole

Organism: Homo sapiens
Source: Enrichr library Jensen COMPARTMENTS
Set type: proteins located in a subcellular compartment
Resource: http://compartments.jensenlab.org/

Genes (82):
- ALYREF (Aly/REF export factor)
- ANKK1 (ankyrin repeat and kinase domain containing 1)
- ANLN (anillin, actin binding protein)
- ANP32A (acidic nuclear phosphoprotein 32 family member A)
- ANPEP (alanyl aminopeptidase, membrane)
- AREG (amphiregulin)
- ARHGAP1 (Rho GTPase activating protein 1)
- ATRN (attractin)
- BRSK1 (BR serine/threonine kinase 1)
- CCKAR (cholecystokinin A receptor)
- CCL7 (C-C motif chemokine ligand 7)
- CCL8 (C-C motif chemokine ligand 8)
- CD164 (CD164 molecule)
- CDC42 (cell division cycle 42)
- CDK5 (cyclin dependent kinase 5)
- CETN1 (centrin 1)
- CLASRP (CLK4 associating serine/arginine rich protein)
- CLPB (ClpB family mitochondrial disaggregase)
- CLPP (caseinolytic mitochondrial matrix peptidase proteolytic subunit)
- CLPX (caseinolytic mitochondrial matrix peptidase chaperone subunit X)
- CST8 (cystatin 8)
- CTNS (cystinosin, lysosomal cystine transporter)
- CXCL14 (C-X-C motif chemokine ligand 14)
- DEFA5 (defensin alpha 5)
- DHRS9 (dehydrogenase/reductase 9)
- DNM2 (dynamin 2)
- DUOX1 (dual oxidase 1)
- DUOXA1 (dual oxidase maturation factor 1)
- DYNLL1 (dynein light chain LC8-type 1)
- DYRK1A (dual specificity tyrosine phosphorylation regulated kinase 1A)
- ECI1 (enoyl-CoA delta isomerase 1)
- EPRS1 (glutamyl-prolyl-tRNA synthetase 1)
- ERAL1 (Era like 12S mitochondrial rRNA chaperone 1)
- ERICD (E2F1-regulated inhibitor of cell death)
- ESX1 (ESX homeobox 1)
- FMN1 (formin 1)
- GGN (gametogenetin)
- GIP (gastric inhibitory polypeptide)
- GJA1 (gap junction protein alpha 1)
- GJA4 (gap junction protein alpha 4)
- GJA5 (gap junction protein alpha 5)
- GJC1 (gap junction protein gamma 1)
- GRP (gastrin releasing peptide)
- HAMP (hepcidin antimicrobial peptide)
- HOXA10 (homeobox A10)
- HPR (haptoglobin-related protein)
- IYD (iodotyrosine deiodinase)
- JMJD6 (jumonji domain containing 6, arginine demethylase and lysine hydroxylase)
- KIF1A (kinesin family member 1A)
- LCT (lactase)
- LRBA (LPS responsive beige-like anchor protein)
- LRPAP1 (LDL receptor related protein associated protein 1)
- MLN (motilin)
- MSN (moesin)
- MSR1 (macrophage scavenger receptor 1)
- NDC80 (NDC80 kinetochore complex component)
- NMUR2 (neuromedin U receptor 2)
- NPL (N-acetylneuraminate pyruvate lyase)
- PERP (p53 apoptosis effector related to PMP22)
- PHAX (phosphorylated adaptor for RNA export)
- PLEC (plectin)
- PPP1R7 (protein phosphatase 1 regulatory subunit 7)
- PYDC1 (pyrin domain containing 1)
- RAB40AL (RAB40A like)
- RAC2 (Rac family small GTPase 2)
- RAD51 (RAD51 recombinase)
- RBMY1A1 (RNA binding motif protein Y-linked family 1 member A1)
- RGCC (regulator of cell cycle)
- RHOA (ras homolog family member A)
- RPGR (retinitis pigmentosa GTPase regulator)
- RRP8 (ribosomal RNA processing 8)
- SFTPA2 (surfactant protein A2)
- SLCO1A2 (solute carrier organic anion transporter family member 1A2)
- SLCO1B1 (solute carrier organic anion transporter family member 1B1)
- TAAR1 (trace amine associated receptor 1)
- TAS1R3 (taste 1 receptor member 3)
- TERC (telomerase RNA component)
- TFPI (tissue factor pathway inhibitor)
- TP53INP1 (tumor protein p53 inducible nuclear protein 1)
- TSHR (thyroid stimulating hormone receptor)
- UBR5 (ubiquitin protein ligase E3 component n-recognin 5)
- XK (X-linked Kx blood group antigen, Kell and VPS13A binding protein)
